Organism: Homo sapiens
Source: miEAA, NPInter mature

microRNAs (3):
- hsa-miR-29b-2-5p
- hsa-miR-3529-5p
- hsa-miR-379-3p

microRNA set: NONHSAG033804
